Relations of Homo sapiens CHN2 in MSigDB transcription factor motif sets, through Pathway Commons

CHN2 has its expression controlled by ELK1; ETS2; FOXA1; FOXA2; FOXD3; FOXJ1; FOXJ2; FOXM1; FOXO4; GATA4; GTF3A; HNF1A; HOXA9; LEF1; LHX3; MEF2A; MEIS1; NFE2; ONECUT1; PAX2; POU1F1; POU3F2; STAT5A; STAT5B; TCF4.
CHN2 has its expression controlled by ZEB1.